Gene set: PMC10335698-pone.0285806.s007.xlsx-DMKN-shRNA KD Vs ShSrc-Unnamed 5 AR
Species: Homo sapiens
Database: Enrichr library Rummagene transcription factors
Study: PMC10335698
Set type: gene sets mined from supplementary tables of open-access papers
Resource: https://rummagene.com/

Genes (238):
ZNF735 ZNF679 GNL3L RBL2 ESX1 MIS18BP1 PPM1A OR14A2 LZIC USP17L12 NKAP MAPRE2 BMP2 MAEL ZSCAN25 LRRN3 FOXP3 USP17L6P PABIR3 DYNLL1 TLCD4 USP17L17 ASB17 TBX22 CYP4X1
SPATA31E1 MSANTD3 CIAO2B EBAG9 PARP11 ZBTB7A ZIC1 RIPOR1 TMEM229A LMBR1L ZFX USP17L3 SPCS3 NDUFA1 ZNF12 SPATA31A5 USP17L4 CMC1 CEACAM6 GGT1 ERH PSG4 GRIK5 NAA50 USP17L29
GGTLC1 NDUFB2 ERI3 FAXC ASB3 USP17L5 XPNPEP3 PRDM6 TAS2R4 CYB5R4 C1D TAF12 SFRP5 GRK3 MBNL1 ITGB1BP2 SPATA31A6 PSG3 USP17L18 KLHL28 CBLIF EIF5 ZNF722 FBXO39 SCFD1
PSG7 DOK4 CYP2J2 SLC71A2 RS1 AASS WDR44 PSG6 STAMBP UTP3 GPATCH3 LHB ANKRD13A GGTLC3 USP17L24 USP17L20 IRF3 LYG2 GPR75-ASB3 RBM4 MYBL1 CGB8 PRPF40B LIPF VAPA
DNAJC19 CGB3 RPGR NABP2 HNRNPH2 HVCN1 HRCT1 RPL38 CXCL12 USP17L8 USP17L19 NDUFB1 ERLEC1 NUDCD2 CGB7 PLK1 NAP1L2 USP17L25 SPATA31A3 CASP2 ZBTB38 CCDC142 USP17L27 USP17L26 USP17L30
ARF6 FRMPD3 POP4 PPP1R14D CFAP77 FGD1 TESC RHOBTB1 ANKRD65 PTS PCDHGA11 SNRNP48 CGB5 EMC7 NONO PPP3CB ZNF691 ADPRM PTPN13 TAF13 GGT3P GIMAP4 KCMF1 KRTAP4-3 WASF1
USP17L13 NLK PSG8 TSSK3 BCL3 FABP4 NEMP1 ACTRT3 PGRMC2 IFT46 USP17L21 BPIFA2 PSG1 TXNDC16 OR52K2 PSG9 USP17L11 ATP13A3 GGT2P TRMU CNGA1 KRTAP4-5 SLC25A3 CGB1 MEX3A
USP17L10 PIK3R4 LACTBL1 KDM7A USP17L2 GNAQ HCN1 CKB PCGF5 RUNDC3B USP17L28 SPATA31C2 PIM2 RFWD3 ST3GAL2 ZNF786 USP17L22 UVRAG DEPDC1B CDC26 SPDYE4 RADX SPATA31A1 ZKSCAN5 CGB2
CEACAM7 YIPF2 TALDO1 SH3BGRL GGTLC2 USP17L15 KRTAP4-11 ANKRD45 DENND4B MSN SPATA31A7 SINHCAF HINT1 CNFN KCNU1 SPATA31C1 OTUD7B CEACAM5 TMEM38B DHPS USP17L7 GINS3 ZNF486 H2BC13 H2AC7
PAK3 MAPK1 RPL34 TSN OR52K1 DHRS7C USP17L1 SMARCD1 EMP2 ZNF506 NUDCD1 CEACAM1 KCNJ3
